(1->3)-beta-D-glucan metabolic process
Saccharomyces cerevisiae S288C, Gene Ontology annotations

The chemical reactions and pathways involving (1->3)-beta-D-glucans, compounds composed of glucose residues linked by (1->3)-beta-D-glucosidic bonds.

Identifier: GO:0006074
Synonyms: 1,3-beta-D-glucan metabolism; beta-1,3 glucan metabolic process; beta-1,3 glucan metabolism
Parent terms: is a beta-glucan metabolic process
Child terms with annotated genes: (1->3)-beta-D-glucan biosynthetic process (11); cell wall (1->3)-beta-D-glucan metabolic process (6)
Aspect: biological process
Evidence codes: IC inferred by curator

Genes annotated directly (1):
- GAS5 (1,3-beta-glucanosyltransferase): involved in, IC PMID:10769178; IC PMID:17397106

Further genes annotated to more specific terms (10):
- FKS3 (putative 1,3-beta-D-glucan synthase)
- GAS1 (1,3-beta-glucanosyltransferase GAS1)
- GAS2 (1,3-beta-glucanosyltransferase)
- HKR1 (Hkr1p)
- RHO1 (Rho family GTPase RHO1)
- GAS4 (1,3-beta-glucanosyltransferase)
- FKS1 (1,3-beta-D-glucan synthase)
- PBR1 (putative oxidoreductase)
- GAS3 (putative 1,3-beta-glucanosyltransferase)
- GSC2 (1,3-beta-glucan synthase GSC2)
